# fatty acid beta-oxidation using acyl-CoA dehydrogenase (GO:0033539)

Organism: Caenorhabditis elegans
Source: WormEnrichr library GO Biological Process AutoRIF Predicted zscore
Set type: genes predicted for the term from their co-expression with genes already linked to it

Genes (200):
cyp-34A8 hphd-1 ltah-1.2 cgt-2 ZK228.4 hsp-43 R10H10.3 Y7A5A.1 bckd-1B drd-1 nspg-13 asp-2 T19D12.2 zmp-4 hach-1 C30G12.2 ent-7 Y73B6BL.31 pcp-1 F35E12.10 cpl-1 slc-17.6 T02G5.7 nspg-9 kola-5
ZK1320.9 vha-6 col-42 C44H9.6 acdh-1 aqp-1 acds-10 cyp-25A2 dlat-1 clec-218 elo-1 lys-8 alh-8 gta-1 del-6 tmem-135 pacs-1 K02D10.1 gcst-1 aagr-2 fshr-1 ZK1321.4 Y51F10.7 C32F10.8 DH11.2
hpd-1 cest-25 best-7 ptr-24 gpdh-2 ilys-5 K07E3.4 mdh-1 E04F6.15 tre-2 pod-2 R31.2 cpt-2 T25B9.9 pept-2 gldc-1 hum-8 hpo-8 str-176 elo-5 spl-1 pqn-52 folt-2 ZK1320.3 pyc-1
clec-48 prel-3 alh-1 F56F10.1 C18E9.9 lec-5 Y37D8A.2 fat-1 PDB1.1 pnk-1 zip-3 ech-7 lbp-6 F35C8.5 pxmp-4 dhs-3 D1086.11 fbxa-72 acox-1.4 T21H3.1 T28F3.8 fard-1 ipgm-1 abhd-3.1 cnnm-2
ttr-41 mop-25.1 rps-17 epic-1 col-98 pmt-2 fat-2 gpd-2 pfas-1 fat-4 col-181 K08C7.1 hacd-1 obr-1 asp-3 gpdh-3 rps-20 dhgd-1 C46G7.2 T21C9.6 cept-1 hpo-34 vrp-1 ttr-44 rpl-22
H06H21.8 C49A9.2 ges-1 C10A4.10 B0222.5 acp-6 cpt-5 acs-19 rme-1 cpr-6 fat-6 clec-1 F46H5.7 aco-2 ugt-17 ZK593.3 atic-1 nrf-6 ddo-2 pmt-1 bas-1 F25B5.3 VF13D12L.3 ttr-46 Y43C5A.2
rps-3 ads-1 C23H3.2 ldp-1 pmp-5 lec-6 rps-3A kat-1 C05D2.8 ndg-4 elo-6 ZK809.8 msra-1 tpi-1 exc-15 B0303.11 col-160 bcat-1 gcp-2.1 pck-2 nspg-7.1 gpd-3 acs-11 T05E12.6 F38B6.4
oatr-1 pes-9 asp-4 F32D8.12 sptl-3 lron-7 fat-5 clec-56 srdh-1 F25E2.2 ptr-13 nspg-6 elo-2 acer-1 papl-1 unc-27 cdr-6 erm-1 pgm-1 idhg-2 clec-160 nhr-110 zipt-2.1 sptl-1 K12H4.7
